PMC11625982-AJH-100-10-s001.pdf-26-ZNF682_ZNF682
Homo sapiens, Harmonizome dataset Rummagene Transcription Factor Associations 2026

Study: PMC11625982
Set type: transcription factor
Association: gene-transcription factor associations from automated text-mining of biomedical literature
Measurement: association by text-mining

Genes (75):
- ADCY8 (adenylate cyclase 8)
- ADGRE5 (adhesion G protein-coupled receptor E5)
- ARID5B (AT-rich interaction domain 5B)
- ARRB1 (arrestin beta 1)
- ATP8A1 (ATPase phospholipid transporting 8A1)
- BCL7C (BAF chromatin remodeling complex subunit BCL7C)
- BTG1 (BTG anti-proliferation factor 1)
- CAPN2 (calpain 2)
- CCDC177 (coiled-coil domain containing 177)
- CDK13 (cyclin dependent kinase 13)
- CDKAL1 (CDKAL1 threonylcarbamoyladenosine tRNA methylthiotransferase)
- CEACAM19 (CEA cell adhesion molecule 19)
- CSMD2 (CUB and Sushi multiple domains 2)
- DCTN1 (dynactin subunit 1)
- DISC1 (DISC1 scaffold protein)
- DPP6 (dipeptidyl peptidase like 6)
- ETV6 (ETS variant transcription factor 6)
- EXT2 (exostosin glycosyltransferase 2)
- FAT1 (FAT atypical cadherin 1)
- FAT4 (FAT atypical cadherin 4)
- FER (FER tyrosine kinase)
- FOXO1 (forkhead box O1)
- FRMPD3 (FERM and PDZ domain containing 3)
- FUBP3 (far upstream element binding protein 3)
- GAS7 (growth arrest specific 7)
- GJA8 (gap junction protein alpha 8)
- GOLGA5 (golgin A5)
- GPR160 (G protein-coupled receptor 160)
- GSTCD (glutathione S-transferase C-terminal domain containing)
- H4C11 (H4 clustered histone 11)
- HES6 (hes family bHLH transcription factor 6)
- IGLL5 (immunoglobulin lambda like polypeptide 5)
- KANK4 (KN motif and ankyrin repeat domains 4)
- KCNE4 (potassium voltage-gated channel subfamily E regulatory subunit 4)
- KRTAP16-1 (keratin associated protein 16-1)
- LIME1 (Lck interacting transmembrane adaptor 1)
- MROH1 (maestro heat like repeat family member 1)
- MYD88 (MYD88 innate immune signal transduction adaptor)
- MYPN (myopalladin)
- NAV1 (neuron navigator 1)
- NRN1L (neuritin 1 like)
- OR52I2 (olfactory receptor family 52 subfamily I member 2)
- PABPC5 (poly(A) binding protein cytoplasmic 5)
- PHPT1 (phosphohistidine phosphatase 1)
- PIERCE2 (piercer of microtubule wall 2)
- PIM1 (Pim-1 proto-oncogene, serine/threonine kinase)
- PITPNM2 (phosphatidylinositol transfer protein membrane associated 2)
- PLA2G7 (phospholipase A2 group VII)
- PLEKHB1 (pleckstrin homology domain containing B1)
- PRDM14 (PR/SET domain 14)
- PRPH2 (peripherin 2)
- RCC2 (regulator of chromosome condensation 2)
- RGS20 (regulator of G protein signaling 20)
- RTEL1 (regulator of telomere elongation helicase 1)
- SACK1H (scaffolding CK1 anchoring protein H)
- SGCZ (sarcoglycan zeta)
- SLK (STE20 like kinase)
- SPACA6 (sperm acrosome associated 6)
- SPRYD7 (SPRY domain containing 7)
- SRCIN1 (SRC kinase signaling inhibitor 1)
- ST7 (suppression of tumorigenicity 7)
- STK25 (serine/threonine kinase 25)
- SUN1 (Sad1 and UNC84 domain containing 1)
- TBCD (tubulin folding cofactor D)
- TNFRSF13B (TNF receptor superfamily member 13B)
- TPR (translocated promoter region, nuclear basket protein)
- TTN (titin)
- TUBG2 (tubulin gamma 2)
- VARS2 (valyl-tRNA synthetase 2, mitochondrial)
- WDR43 (WD repeat domain 43)
- WNT6 (Wnt family member 6)
- ZC3H12A (zinc finger CCCH-type containing 12A)
- ZCCHC2 (zinc finger CCHC-type containing 2)
- ZNF81 (zinc finger protein 81)
- ZPLD1 (zona pellucida like domain containing 1)
